axoneme assembly
Drosophila melanogaster, Gene Ontology annotations

The assembly and organization of an axoneme, the bundle of microtubules and associated proteins that forms the core of cilia (also called flagella) in eukaryotic cells and is responsible for their movements.

Identifier: GO:0035082
Synonyms: ciliary axoneme assembly; cilium axoneme assembly; flagellar axoneme assembly; flagellum axoneme assembly
Parent terms: is a microtubule bundle formation; is a cellular component assembly; part of cilium assembly
Child terms with annotated genes: sperm axoneme assembly (28); axonemal dynein complex assembly (35)
Aspect: biological process
Evidence codes: IBA biological aspect of ancestor; IEA electronic annotation; IMP mutant phenotype; ISS sequence or structural similarity

Genes annotated directly (21):
- dtr (defective transmitter release): involved in, IBA
- CG34107 (uncharacterized protein): involved in, IEA
- Zmynd10 (Zinc finger MYND-type containing 10): involved in, IMP PMID:23891471
- dila (dilatory): involved in, IMP PMID:21750193
- Erk7 (Extracellularly regulated kinase 7): involved in, IMP PMID:37317646
- Rsbp15 (Radial spoke binding protein 15): involved in, IMP PMID:31281031
- Efa6 (Exchange factor for Arf 6): involved in, IMP PMID:31718774
- Rsph1 (Radial spoke head protein 1): involved in, IMP PMID:31281031; ISS
- Mks1 (Meckel syndrome, type 1): involved in, IMP PMID:27577095
- l(2)41Ab (lethal (2) 41Ab): involved in, IEA
- Rsph3 (Radial spoke head protein 3): involved in, IMP PMID:31281031
- CG10068 (uncharacterized protein): involved in, IMP PMID:37317646
- CG10958 (uncharacterized protein): involved in, IEA
- tilB (touch insensitive larva B): involved in, IMP PMID:20215474
- shot (short stop): involved in, IMP PMID:31718774
- Rsph4a (Radial spoke head protein 4a): involved in, IMP PMID:31281031; IBA
- TTLL3A (Tubulin tyrosine ligase-like 3A): involved in, IBA
- Gas8 (Growth arrest specific protein 8): involved in, IBA
- Rsph9 (Radial spoke head protein 9): involved in, IMP PMID:31281031; IEA; IBA
- TTLL3B (Tubulin tyrosine ligase-like 3B): involved in, IMP PMID:19524510; IBA
- Cby (Chibby): involved in, IMP PMID:22508513

Further genes annotated to more specific terms (55):
alphaTub84D, ana1, asl, B9d2, Bug22, Ccdc114, CCDC151, Ccdc39, Cep135, CG10510, CG10839, CG10859, CG12395, CG13032, CG13202, CG1571, CG16719, CG17118, CG17687, CG30259, CG34297, CG6980, CG7568, CG9313, Dhc1,
Dhc36C, Dhc62B, Dhc98D, Dnaaf3, Dnaaf4, Dnaaf5, Dnaaf6, Dnah3, Dnai2, Dnali1, Fmr1, hmw, kl-2, kl-3, Klp59D, mmm, Mst84Da, Mst84Db, Mst84Dc, Mst84Dd, Nop17l, nsr, ODA-Dnal1, orb2, SAK,
Spag1, tctn, tous, TTLL1A, TTLL1B
